Set: ern1
Organism: Homo sapiens
Source: Harmonizome dataset GeneRIF Biological Term Annotations
Set type: biological term
Association: gene-biological term associations from literature-supported statements describing functions of genes
Measurement: association by literature curation
endoplasmic reticulum to nucleus signaling 1. The protein encoded by this gene is the ER to nucleus signalling 1 protein, a human homologue of the yeast Ire1 gene product. This protein possesses intrinsic kinase activity and an endoribonuclease activity and it is important in altering gene expression as a response to endoplasmic reticulum-based stress signals. [provided by RefSeq, Jul 2008] (NCBI Entrez Gene Database, 2081)

Genes (2):
- ERN1 (endoplasmic reticulum to nucleus signaling 1)
- INSR (insulin receptor)
